Organism: Caenorhabditis elegans
Source: WormEnrichr library RNAi Phenotypes WormBase 2018
Set type: genes associated with a phenotype

Genes (18):
- bath-13 (BTB domain-containing protein)
- cku-70 (Ku domain-containing protein)
- daf-18 (Phosphatidylinositol 3,4,5-trisphosphate 3-phosphatase and dual-specificity protein phosphatase daf-18)
- daf-2 (Insulin-like receptor subunit beta;Protein kinase domain-containing protein;receptor protein-tyrosine kinase)
- ddl-1 (WASH complex subunit homolog 3)
- ddl-2 (WASH complex subunit homolog 1)
- egl-18 (Putative transcription factor egl-18)
- eif-2Bdelta (Translation initiation factor eIF2B subunit delta)
- fbxb-22 (F-box associated domain-containing protein)
- fbxb-24 (F-box domain-containing protein)
- icd-1 (Transcription factor BTF3 homolog)
- icd-2 (Nascent polypeptide-associated complex subunit alpha)
- phb-1 (Mitochondrial prohibitin complex protein 1)
- phb-2 (Mitochondrial prohibitin complex protein 2)
- pptr-1 (Serine/threonine-protein phosphatase 2A regulatory subunit pptr-1)
- sam-4 (BLOC-1-related complex subunit 5)
- sdz-28 (BTB domain-containing protein)
- sdz-33 (F-box associated domain-containing protein sdz-33)

Gene list: thermotolerance increased WBPhenotype:0000295
